Organism: Mus musculus
Source: miEAA, miRBase Seed family mature

microRNAs (2):
mmu-miR-12201-3p, mmu-miR-1954

microRNA set: CUGCAGA
